retinitis pigmentosa 48
Homo sapiens, GenCC gene-disease validity submissions

Identifier: MONDO:0013447

Genes (1):
- GUCA1B (guanylate cyclase activator 1B): limited (autosomal dominant, Ambry Genetics); strong (autosomal dominant, Labcorp Genetics (formerly Invitae)) PMID:15452722 PMID:15505030; limited (autosomal dominant, G2P) PMID:15452722 PMID:21405999; moderate (autosomal dominant, PanelApp Australia) PMID:15452722 PMID:26161267
